Set: Vacuolar myopathy
Species: Homo sapiens
Database: Enrichr library Rare Diseases GeneRIF Gene Lists
Set type: genes associated with a disease
Resource: https://www.ncbi.nlm.nih.gov/gene/about-generif

Genes (14):
- KEAP1 (kelch like ECH associated protein 1)
- CASQ1 (calsequestrin 1)
- NFE2L2 (NFE2 like bZIP transcription factor 2)
- SCN4A (sodium voltage-gated channel alpha subunit 4)
- DNAJB6 (DnaJ heat shock protein family (Hsp40) member B6)
- GYG1 (glycogenin 1)
- HSPB8 (heat shock protein family B (small) member 8)
- VMA21 (vacuolar ATPase assembly factor VMA21)
- LAMP2 (lysosome associated membrane protein 2)
- GAA (alpha glucosidase)
- GNE (glucosamine (UDP-N-acetyl)-2-epimerase/N-acetylmannosamine kinase)
- CLN3 (CLN3 lysosomal/endosomal transmembrane protein, battenin)
- VCP (valosin containing protein)
- AGL (amylo-alpha-1,6-glucosidase and 4-alpha-glucanotransferase)
